# Idiopathic Inflammatory Myopathies

Organism: Homo sapiens
Source: DisGeNET, all sources
Class: Disease or Syndrome

Score 0.3 or more (5):
IL1RN, TARS1, IGHG1, IGHG2, IGKC

Score 0.1 to 0.3 (1):
HLA-DRB1

Score below 0.1, mostly text-mined (100):
HLA-DQA1, RBM45, ACR, TNF, IFIH1, HARS1, HLA-C, TRIM21, HARS2, MORC3, HLA-A, HLA-DPB1, IFNG, IL1A, IL6, IL17A, EXOSC10, CCL2, TRBV20OR9-2, TLR3, TNNI3, TPO, CXCR4, TNFSF13B, PTPN22,
TLR7, TRIM33, TLR9, AARS1, ACTN3, ALOX5, BLK, CD80, CD86, CD40LG, CHD3, CHD4, CRP, ELANE, ERBB3, ETS1, EXT1, F13A1, F13B, FCGR3A, FHL1, NR3C1, HLA-B, HLA-DQB1, HMGCR,
IFN1@, IL1B, IL4, CXCL10, IRF5, LEP, NAA10, MIP, MRC1, MYD88, NFKBIL1, NHS, PLCL1, PTGS1, PTGS2, S100A4, S100A11, CXCL12, FSCN1, RO60, STAT4, TERT, TGM1, TGM2, TNFAIP3,
SUMO1, VDR, WT1, EIF3A, TNFSF13, ADIPOQ, SAE1, ANP32B, PUF60, SMUG1, CA14, CD207, FOXP3, CKLF, TLR8, IL23A, CYCS, RNPC3, WDR11, DEFB103B, TARS2, FAM167A, TARS3, DEFB103A, CCR2

UMLS: C0751356
